Gene set: PMC1781062__F1
Species: Homo sapiens
Database: Harmonizome dataset PFOCR Pathway Figure Associations 2024
Description: CCM2 as a Scaffold for p38 MAPK Activation (Pathway Figure Optical Character Recognition, )
Study: PMC1781062
Link: https://pfocr.wikipathways.org/figures/PMC1781062__F1.html
Set type: pathway
Association: protein-pathway associations extracted from figures in published literature
Measurement: association by literature curation

Genes (7):
MAP2K3, MAPKAPK5, MAP2K6, MAP3K3, CCM2, MAPKAPK2, MAP2K4
